GTF2H2C_2 (Homo sapiens): relations recorded in curated interaction databases

GTF2H2C_2 interacts with AR (BioGRID) [PMID 32814769]; BRD3 (BioGRID) [PMID 30554943]; CCDC40 (IntAct/BioGRID) [PMID 27173435]; CDC7 (BioGRID) [PMID 35271311]; CDK10 (BioGRID) [PMID 36736316]; CDK7 (IntAct/BioGRID) [PMID 28514442, 32707033, 35271311, 36736316]; CLK4 (BioGRID) [PMID 36736316]; CUL3 (BioGRID) [PMID 35563538]; DYNLRB2 (IntAct/BioGRID) [PMID 27173435]; DZIP3 (IntAct/BioGRID) [PMID 25416956]; ERCC2 (IntAct/BioGRID) [PMID 25416956]; ERCC3 (IntAct/BioGRID) [PMID 24981860, 26186194, 26344197, 28514442, 33961781, 35831314]; ESR1 (IntAct/BioGRID) [PMID 31527615]; EXOC3 (BioGRID) [PMID 35831314]; FAM43A (IntAct/BioGRID) [PMID 32296183]; FBXW7 (BioGRID) [PMID 33658012]; FUT11 (BioGRID) [PMID 35831314]; GALC (IntAct/BioGRID) [PMID 26186194, 28514442, 33961781]; GGPS1 (BioGRID) [PMID 35831314]; GTF2F1 (BioGRID) [PMID 24981860]; GTF2H1 (IntAct/BioGRID) [PMID 24981860, 26186194, 26340423, 26344197, 28514442, 33961781]; GTF2H2 (BioGRID) [PMID 24981860, 26186194, 28514442]; GTF2H2C (BioGRID) [PMID 26186194, 28514442]; GTF2H3 (IntAct/BioGRID) [PMID 24981860, 25416956, 26186194, 26344197, 28514442, 33961781]; GTF2H4 (IntAct/BioGRID) [PMID 24981860, 26186194, 26344197, 28514442, 33961781].
GTF2H2C_2 interacts with GTF2H5 (IntAct/BioGRID) [PMID 24981860, 28514442, 33961781]; HEXA (BioGRID) [PMID 35831314]; HNRNPL (BioGRID) [PMID 28611215]; IL18 (BioGRID) [PMID 35831314]; ILF2 (BioGRID) [PMID 35831314]; IRAK4 (BioGRID) [PMID 35831314]; MYC (BioGRID) [PMID 36424410]; NFATC2 (BioGRID) [PMID 27637333]; NR5A2 (IntAct/BioGRID) [PMID 32296183]; NTAQ1 (IntAct/BioGRID) [PMID 32296183]; POLR1G (BioGRID) [PMID 35831314]; PRDM11 (IntAct/BioGRID) [PMID 24981860]; PRKDC (BioGRID) [PMID 35831314]; PRKN (BioGRID) [PMID 35256949]; PRMT2 (BioGRID) [PMID 24981860]; PTS (IntAct/BioGRID) [PMID 26186194, 28514442, 33961781]; SEC24A (BioGRID) [PMID 35831314]; SIRT6 (BioGRID) [PMID 34244565]; STAU1 (BioGRID) [PMID 36232890]; SUV39H1 (IntAct/BioGRID) [PMID 23455924]; TP53BP1 (IntAct) [PMID 29656893]; UBA3 (BioGRID) [PMID 35831314]; XPO1 (BioGRID) [PMID 26673895]; ZRANB1 (BioGRID) [PMID 35944360].